KGD4 (Homo sapiens): relations recorded in curated interaction databases

KGD4 interacts with AARS2 (BioGRID) [PMID 34079125]; ACAD9 (BioGRID) [PMID 32877691]; AUH (BioGRID) [PMID 32877691]; AURKAIP1 (IntAct/BioGRID) [PMID 29568061]; C1QBP (BioGRID) [PMID 32877691]; C8orf82 (BioGRID) [PMID 32877691]; CAPZB (BioGRID) [PMID 35271311]; CCDC90B (BioGRID) [PMID 32877691]; CEP135 (IntAct) [PMID 35709258]; CHCHD1 (BioGRID) [PMID 32877691]; CLPP (BioGRID) [PMID 31056398, 32628020]; COLGALT2 (IntAct/BioGRID) [PMID 28514442, 33961781]; COX15 (BioGRID) [PMID 32877691]; COX8A (BioGRID) [PMID 34079125]; CRYZ (BioGRID) [PMID 32877691]; CS (BioGRID) [PMID 32877691, 34079125]; DBT (BioGRID) [PMID 33961781]; DDX39A (BioGRID) [PMID 32393512]; DHX30 (BioGRID) [PMID 32877691]; DLD (IntAct/BioGRID) [PMID 26186194, 28514442, 33961781]; DLST (BioGRID) [PMID 33961781]; DNAJC15 (BioGRID) [PMID 33957083]; E2F4 (BioGRID) [PMID 35253629]; EGFR (BioGRID) [PMID 36736316]; EIF4H (BioGRID) [PMID 26344197].
KGD4 interacts with EXD2 (BioGRID) [PMID 32877691]; FASTKD2 (BioGRID) [PMID 32877691]; FASTKD3 (BioGRID) [PMID 32877691]; FASTKD5 (BioGRID) [PMID 32877691]; FHIP2B (IntAct) [PMID 34882091]; GATD3 (BioGRID) [PMID 32877691]; GFM1 (BioGRID) [PMID 32877691]; GFM2 (BioGRID) [PMID 32877691]; GJB1 (BioGRID) [PMID 30737405]; GRSF1 (BioGRID) [PMID 29395067, 32877691]; HDAC6 (IntAct/BioGRID) [PMID 26496610]; HINT2 (BioGRID) [PMID 32877691]; HMGCL (BioGRID) [PMID 33961781]; HNF4A (BIND) [PMID 14988562]; HSCB (IntAct/BioGRID) [PMID 28380382, 33957083]; HSPA1L (BioGRID) [PMID 22939629]; HSPD1 (IntAct/BioGRID) [PMID 29568061]; IMMP2L (IntAct/BioGRID) [PMID 31617661]; LONP1 (BioGRID) [PMID 32877691]; LRPPRC (BioGRID) [PMID 32877691]; MCU (BioGRID) [PMID 32877691]; MCUB (BioGRID) [PMID 32877691]; MDH2 (BioGRID) [PMID 32877691]; METTL15 (BioGRID) [PMID 32877691]; METTL17 (BioGRID) [PMID 32877691].
KGD4 interacts with MGST3 (IntAct) [PMID 29568061]; MRM1 (BioGRID) [PMID 29568061]; MRPL11 (BioGRID) [PMID 32877691]; MRPL58 (BioGRID) [PMID 32877691]; MRPS12 (BioGRID) [PMID 32877691]; MRPS2 (BioGRID) [PMID 35831314]; MRPS26 (BioGRID) [PMID 32877691]; MRRF (BioGRID) [PMID 32877691]; MTERF3 (BioGRID) [PMID 32877691]; MTFMT (BioGRID) [PMID 32877691]; MTG2 (BioGRID) [PMID 32877691]; MTIF2 (BioGRID) [PMID 32877691]; MTIF3 (BioGRID) [PMID 32877691]; MTNAP1 (BioGRID) [PMID 32877691]; MTRES1 (BioGRID) [PMID 32877691]; MTRF1 (BioGRID) [PMID 32877691]; MTRF1L (BioGRID) [PMID 32877691]; MTRFR (BioGRID) [PMID 32877691]; NGRN (BioGRID) [PMID 32877691]; OGDH (BioGRID) [PMID 33961781]; OGDHL (BioGRID) [PMID 33961781]; OTC (BioGRID) [PMID 32877691]; PDHA1 (BioGRID) [PMID 34079125]; PDK1 (IntAct/BioGRID) [PMID 29568061]; PMPCA (BioGRID) [PMID 32877691].
KGD4 interacts with PMPCB (BioGRID) [PMID 32877691]; POC5 (IntAct) [PMID 35709258]; POLR2B (BioGRID) [PMID 35271311]; POLR2K (BioGRID) [PMID 35271311]; RHOG (BioGRID) [PMID 31871319]; RPUSD3 (BioGRID) [PMID 32877691]; RPUSD4 (BioGRID) [PMID 32877691]; SCO1 (IntAct/BioGRID) [PMID 29568061]; SIAH1 (BioGRID) [PMID 33961781]; SLFN11 (BioGRID) [PMID 33536335]; SLIRP (BioGRID) [PMID 32877691]; SNRNP70 (BioGRID) [PMID 22939629]; SPTBN2 (BioGRID) [PMID 33961781]; SSBP1 (BioGRID) [PMID 32877691]; SURF1 (BioGRID) [PMID 32877691]; TACO1 (BioGRID) [PMID 32877691]; TBRG4 (BioGRID) [PMID 32877691]; TCAIM (BioGRID) [PMID 33961781]; TEFM (BioGRID) [PMID 32877691]; TFAM (BioGRID) [PMID 32877691]; THEM5 (BioGRID) [PMID 33961781]; TMEM70 (BioGRID) [PMID 32877691]; TNIP2 (BioGRID) [PMID 27609421]; TRAP1 (BioGRID) [PMID 34079125]; TRIM67 (BioGRID) [PMID 36215168].
KGD4 interacts with TRMT61B (IntAct/BioGRID) [PMID 29568061]; TRUB2 (BioGRID) [PMID 32877691]; TSFM (BioGRID) [PMID 32877691]; TUFM (BioGRID) [PMID 32877691]; VWA8 (BioGRID) [PMID 32877691]; ZFP36L2 (BioGRID) [PMID 29449217].
KGD4 is in a complex with DAP3 (CORUM) [PMID 14681386]; LACTB (CORUM) [PMID 14681386]; MRPL1 (CORUM) [PMID 14681386]; MRPL10 (CORUM) [PMID 14681386]; MRPL11 (CORUM) [PMID 14681386]; MRPL12 (CORUM) [PMID 14681386]; MRPL13 (CORUM) [PMID 14681386]; MRPL14 (CORUM) [PMID 14681386]; MRPL15 (CORUM) [PMID 14681386]; MRPL16 (CORUM) [PMID 14681386]; MRPL17 (CORUM) [PMID 14681386]; MRPL18 (CORUM) [PMID 14681386]; MRPL19 (CORUM) [PMID 14681386]; MRPL2 (CORUM) [PMID 14681386]; MRPL20 (CORUM) [PMID 14681386]; MRPL21 (CORUM) [PMID 14681386]; MRPL22 (CORUM) [PMID 14681386]; MRPL23 (CORUM) [PMID 14681386]; MRPL24 (CORUM) [PMID 14681386]; MRPL27 (CORUM) [PMID 14681386]; MRPL28 (CORUM) [PMID 14681386]; MRPL3 (CORUM) [PMID 14681386]; MRPL30 (CORUM) [PMID 14681386]; MRPL32 (CORUM) [PMID 14681386]; MRPL33 (CORUM) [PMID 14681386].
KGD4 is in a complex with MRPL34 (CORUM) [PMID 14681386]; MRPL35 (CORUM) [PMID 14681386]; MRPL36 (CORUM) [PMID 14681386]; MRPL37 (CORUM) [PMID 14681386]; MRPL38 (CORUM) [PMID 14681386]; MRPL39 (CORUM) [PMID 14681386]; MRPL4 (CORUM) [PMID 14681386]; MRPL40 (CORUM) [PMID 14681386]; MRPL41 (CORUM) [PMID 14681386]; MRPL42 (CORUM) [PMID 14681386]; MRPL43 (CORUM) [PMID 14681386]; MRPL44 (CORUM) [PMID 14681386]; MRPL45 (CORUM) [PMID 14681386]; MRPL46 (CORUM) [PMID 14681386]; MRPL47 (CORUM) [PMID 14681386]; MRPL48 (CORUM) [PMID 14681386]; MRPL49 (CORUM) [PMID 14681386]; MRPL50 (CORUM) [PMID 14681386]; MRPL51 (CORUM) [PMID 14681386]; MRPL52 (CORUM) [PMID 14681386]; MRPL53 (CORUM) [PMID 14681386]; MRPL54 (CORUM) [PMID 14681386]; MRPL55 (CORUM) [PMID 14681386]; MRPL9 (CORUM) [PMID 14681386]; MRPS10 (CORUM) [PMID 14681386].
KGD4 is in a complex with MRPS11 (CORUM) [PMID 14681386]; MRPS12 (CORUM) [PMID 14681386]; MRPS14 (CORUM) [PMID 14681386]; MRPS15 (CORUM) [PMID 14681386]; MRPS16 (CORUM) [PMID 14681386]; MRPS17 (CORUM) [PMID 14681386]; MRPS18A (CORUM) [PMID 14681386]; MRPS18B (CORUM) [PMID 14681386]; MRPS18C (CORUM) [PMID 14681386]; MRPS2 (CORUM) [PMID 14681386]; MRPS21 (CORUM) [PMID 14681386]; MRPS22 (CORUM) [PMID 14681386]; MRPS23 (CORUM) [PMID 14681386]; MRPS24 (CORUM) [PMID 14681386]; MRPS25 (CORUM) [PMID 14681386]; MRPS26 (CORUM) [PMID 14681386]; MRPS27 (CORUM) [PMID 14681386]; MRPS28 (CORUM) [PMID 14681386]; MRPS30 (CORUM) [PMID 14681386]; MRPS31 (CORUM) [PMID 14681386]; MRPS33 (CORUM) [PMID 14681386]; MRPS34 (CORUM) [PMID 14681386]; MRPS35 (CORUM) [PMID 14681386]; MRPS5 (CORUM) [PMID 14681386]; MRPS6 (CORUM) [PMID 14681386].
KGD4 is in a complex with MRPS7 (CORUM) [PMID 14681386]; MRPS9 (CORUM) [PMID 14681386].